Folic Acid
Homo sapiens, Harmonizome dataset CTD Gene-Chemical Interactions

An N-acyl-amino acid that is a form of the water-soluble vitamin B9. Its biologically active forms (tetrahydrofolate and others) are essential for nucleotide biosynthesis and homocysteine remethylation. (Chemical Entities of Biological Interest Ontology, CHEBI_27470)

Link: http://ctdbase.org/detail.go?type=chem&acc=D005492
Set type: chemical
Association: gene-chemical associations by manual literature curation
Measurement: association by literature curation

Genes (1793):
DNAJC1, PITPNM1, ACBD6, TBC1D5, EXOC7, BMP4, CCDC90B, KPNA4, RPL30, UBA2, TGFBR3, RUNDC3A, CACNB2, PRDM13, GLG1, PIAS1, NEFL, ELL2, MXRA7, KIF22, ZIC1, CMTM6, DDX49, APOA4, PCDHGA11,
GCN1, ADGRG6, PRICKLE1, CD2BP2, ISCA1, EBI3, APOA2, SEC23B, MIER3, BBC3, LRWD1, PLVAP, STK11IP, PIGQ, NPTX2, DES, OTP, POLE3, INPP5A, RNF4, DNMT3B, DAZAP2, SLK, PNRC1, TWF1,
ADD3, GYPC, TENM3, GRB10, KCTD11, STC2, MRPS9, ATP6V1C2, GGH, HK1, NME2, TIGD5, SH2B3, SLC30A9, ACAP3, ASB18, TAF1C, NRIP1, DIDO1, MBD2, KMT2B, CENPN, PDIA6, LACTB, MMGT1,
ANKS3, GATA2, FZD8, B4GALNT2, ERN1, PRKAG2, DKK2, EEF1A1, BBS4, SYPL2, CTBS, SIRT3, PATL1, PPP1R9B, VCAM1, SPRED1, PCDHA7, TBCB, KLF15, CLNS1A, RFX1, ADAMTSL5, QSOX1, YIPF5, VPS29,
NEDD1, LMAN1, PCDH10, SMAD3, BAIAP2, PIF1, STK25, ABHD12, CANT1, UGGT2, RPS7, GTPBP1, PGLS, KDM1A, GSE1, DLGAP4, PTPN23, SLC16A3, MED27, DYRK3, SURF2, BTG2, ANKHD1, CNNM3, LRRC56,
TRIM11, ZEB1, TTC21A, PIGB, BNIP1, CSNK1A1, SOBP, DACT1, NSUN7, DIABLO, MIB2, NEDD4, RHOT1, MTHFR, OTX1, TSHZ3, TRMT2A, OLIG2, CENPA, LZTFL1, RBM6, MAPK3, TRIAP1, PHKA1, TMUB1,
DBX1, ADSS1, ANGPTL6, HOXC4, ZFP62, HINT3, LTBP4, PRR15, RUNX1, SLC25A29, ZDHHC5, GSTP1, KCNG3, DECR1, TSPYL4, THRAP3, PARN, TGIF2, IGF1R, NCOA5, ITGAV, TBC1D9, TBXT, CCN1, RO60,
FMN2, XPO7, MXI1, KDM8, CSDE1, MRPS24, BACH2, KIF26A, NLRP6, TMEM160, SP1, BIN1, ZFP14, NIP7, DMRTC2, WWTR1, PDCD5, NR5A2, DIO3, RPS6KC1, CCDC124, ST8SIA6, TUSC3, OSBPL6, USP21,
UBE4B, PNPLA2, TNFRSF19, CALN1, ST6GAL1, ISOC1, PPM1D, CDK2, ING1, HRK, RPL9, XRN1, ACVR1C, ZSCAN12, EBF1, CNNM2, CCDC85A, GBX2, SLC4A2, VEGFA, FOXP4, MORF4L1, NKAIN4, SESTD1, CFAP184,
UBE2E2, PCGF1, JPH1, SLC35D1, ANXA11, HOXD9, SAMD8, ERO1B, RORB, PAWR, CDC34, SNRPB, PHC3, AP1S3, TBX20, SMAD7, RANBP2, SPOCK1, MMP7, PPARA, USP10, GSTM5, MTMR4, CGGBP1, RBMX2,
RBMX, SLC19A1, AK2, NFKBIE, YAP1, COX6A1, SEMA3E, CASP1, TMEM65, EFNB2, GFRA4, NACC2, PTCH1, ISY1, CNOT7, NES, DPP10, FLT1, FPGT, ME2, LAD1, ATP2A2, OLIG3, RMI1, SLC35B3,
KLF11, HSPA2, SLC12A4, MYOZ1, BRD3, PTPN14, SLC45A1, CCN2, RYR2, PTPRU, KCNK9, C3, LRRTM1, ETF1, TRIP12, ZFP36L2, EIF3M, ITPKA, BCAR1, DYNLT4, ABCG2, ST8SIA2, ONECUT2, GXYLT1, TNF,
SMURF2, HTR1B, GATA6, LNX2, VPS26A, SCARB2, NMNAT2, IL4I1, METTL5, DMRTA2, MRM3, FOS, EGR1, NPHP3, ACTA2, ACVR2B, TGIF1, BMPR2, CD109, RRP1, DYM, GABRG3, SRCIN1, PIM1, ITPKB,
IPO9, YBX2, UHRF1, HAPLN2, EFNA1, EMB, ZBTB14, DNMT3A, TMEM163, DDX20, CAMTA1, VMP1, TAOK1, CCNL2, RARA, MLLT6, EIF3F, DYNLT2B, NFATC2IP, DRC9, DUSP26, PELI1, PSMB7, TNFRSF10B, SLC16A1,
POMGNT1, ATN1, APH1B, EPAS1, SDCCAG8, TTC34, SKOR1, FLRT2, GPR155, TRIM41, DIRAS1, PPRC1, EGR3, ZC3H12B, PGAM5, TAF1, SLC6A9, EFNA5, CLIP1, RGMB, DUSP1, ITPKC, JUND, OGDH, NGFR,
GNMT, NFATC2, MMP17, ARID1B, SYNGR1, TBC1D24, CDH22, DEDD, PTEN, EFNA2, KCNC1, NEK8, HHATL, FNDC3B, CHMP2A, PLEKHH2, CDKL2, CRY2, STXBP5, ISYNA1, LRRC8D, ISLR2, SLC18A2, CHCHD4, CHST3,
SORCS3, NPHP1, RNF146, CYLD, CUL1, ECE2, DCAF11, HEY2, PRMT1, NFE2L1, DHFR, GRIP1, SDF2L1, MPPE1, MAFB, CCNY, TSNAX, GPR50, PTBP1, FGF4, SLC22A6, FECH, PGD, EIF4E2, VPS8,
HOXD10, FUZ, NLRC3, SMARCA2, MTCH1, MRPS6, CDC6, MESP1, NUAK1, WDFY2, SYNCRIP, LRRC24, MDGA2, ZFP90, PPP2R5E, CPSF1, ATF7IP, GGT1, NDUFA6, CRLF1, RFX2, TSSK6, TNFRSF12A, RNF207, ATP5F1D,
ASIC2, UBR2, GPR6, ZCCHC13, PAX6, SSBP4, DLX1, NFYC, PDX1, VAV2, RPS4X, RCHY1, CLTC, ANKRD53, NRBP2, PIK3R3, TBC1D12, SNX8, MRPL53, OSGIN2, ERI1, DRD4, PSMG3, LPP, DDB1,
DNAJB5, SLC16A8, RTN4, EBF2, CPD, EPN2, TMEM63A, SLITRK4, COLEC12, SMAD6, TCF21, NTNG1, LPAR1, PRKRIP1, TPST1, SLTM, PDGFB, GPBP1L1, SIM2, RAPGEF5, PKM, CCT7, GAK, RAB14, CRP,
GINS2, FOXD1, GABPB2, AEN, CPEB2, FZD7, SEM1, SLC32A1, CC2D1B, P2RY2, MRPL33, COX8A, NCAM1, IWS1, TRPC4AP, PPIF, FPGS, TKT, ABHD11, HIF3A, ECH1, CISD3, BCOR, SLC35A3, DUS3L,
POU2F2, AXIN1, B3GNT2, GALNT7, TRMT5, PRDM16, RTKN, ARL8A, SYP, ZMYM6, BAP1, IL1B, MAN1C1, UBE2A, CHST8, KCNK12, NMB, HSPA4L, FOXB1, CASZ1, NEUROG2, POPDC3, ABCC1, EPC2, COQ9,
TLX2, BCAR3, OTUB2, FKBP3, HIP1R, HOXB8, RIPK4, SYT7, STK10, ZBTB26, MACROH2A1, TIPIN, FZD9, KCNQ4, CREBBP, PMF1, BMP8B, SIX5, RCN2, BPHL, PRRX1, HOXB6, CACNA1B, PPP2CA, COMMD7,
GTF2H5, GTPBP3, APOE, TERF2IP, CELSR3, DPP6, RAMP2, MYH10, ASPSCR1, DDIT3, GRIK5, PDGFC, IGF2BP2, CDH7, EFR3B, IRX2, MMP1, PGBD5, TYW2, ALB, SNCB, HSPA12A, ARID1A, ASNS, EIF4G3,
SSR2, SEMA3B, KPNB1, POLI, SERAC1, HIF1AN, RASIP1, EMC3, ANO1, RORA, HCRTR1, WSB1, VPS13A, FOXD4, DHX33, COMMD8, VGF, DOLPP1, ARHGAP31, BAX, XBP1, INSRR, RSPH1, ZDHHC21, LRRC4,
QPCT, IL17RB, IMPDH1, SETD6, NCOR1, TSPAN14, LINGO1, ASPNAT, TSC22D1, DDIT4L, PAK4, CRABP1, DISP2, KCNV2, HAPLN4, APPL2, TLE1, DHTKD1, ING2, ZSWIM4, LGALS1, ARL2, GALNT17, CLDN10, IRF2BP1,
TPP2, CHMP4B, KLHDC3, WNK1, TLCD4, RAD51, B4GALNT1, TACC3, ATXN7L2, TIRAP, BARX2, BRD7, TPD52L1, ETFA, SLC12A2, HS6ST3, KBTBD12, IL13RA1, ADH5, TAF9B, POLR3B, GNA14, LMO1, PHLDB3, PKDREJ,
EIF4EBP2, HLX, ANTXR2, MCM7, RUFY2, MARS2, SGK3, APOB, TIAL1, ANKRD16, HMCN1, LLGL2, SLC25A25, TSPYL1, BARHL2, PACC1, LGR5, RHEB, NRBP1, LSM12, IDH2, MSI1, MOK, NOVA2, NOS2,
RTL6, IL6, ERGIC1, BCAN, PTPRN, GAS6, HOXA7, PCDHAC2, CDK20, SOCS2, OTOP1, FEM1C, ABCF2, GRIK3, IL10RA, DKC1, CDH1, DICER1, AKAP5, NAPA, CHURC1, KCNK10, DNPEP, SEMA5B, MYB,
MAL, USP38, CYBB, BIRC2, HHEX, SNU13, POLR3D, PDGFA, SYN2, PIP4K2B, CD37, TAF6L, AZIN1, OBSL1, STK39, PTGER3, CADPS2, NOG, AKNA, FAR1, TXNDC9, SEMA5A, MAFF, PTPRF, NDUFS4,
CYP26B1, PMM2, MAP1S, IL36R, STK11, IL12RB1, PIGA, PCNP, CRBN, LRRN2, DNMT1, U2AF2, KLF4, TMEM115, KDR, CLCF1, PBX3, CRAT, ANKRD27, GAS7, ITGB4, VPS53, CELSR2, TRMT1, TFAP4,
PPIL4, LSM11, KCNV1, CSRNP2, SGSM1, CUX1, BACE1, TCEA2, AGTPBP1, BCDIN3D, AP3M2, DENND2D, AGT, ENTPD5, MAN2A1, BCL2, SH3PXD2A, TRIM45, VAX1, ECE1, TEAD1, HIPK2, LOXL1, UBR1, TOR1AIP1,
MYH9, COL2A1, KLC1, CRAMP1, CCDC106, DUSP4, TMEM106C, STT3B, SLC35F1, PLCD1, S1PR3, HEXIM2, TNFSF12, GRIN2A, SPAG4, HNRNPF, PROK2, N4BP2L1, TPM4, XKR5, ACTR5, BTN1A1, FZD1, SORBS3, SLCO3A1,
DNM2, CAT, CACNA1G, BAMBI, GRID2IP, SPAG9, MRPL58, PPM1A, PEX11G, DDN, PRDX5, IGSF21, ESCO1, GFUS, PRTN3, TAPT1, PHB2, VAMP1, LMX1A, NKX2-1, GNG7, HS3ST3A1, NFATC1, MEIS1, MIB1,
MRPS18A, CASP8, ASXL2, KANK4, AP3B1, EIF2AK3, NID2, TOP1, DMPK, RAP2C, CHCHD10, PEBP1, GSK3B, AGAP2, MCAM, FGF12, LMTK2, RXRA, GTF3C2, FOXD2, MRE11, SACS, FBXL21P, HK2, RIMS4,
PDE1B, STK38L, ZMIZ1, LAMB1, FOXP2, GGN, MAML1, ARL4A, COL27A1, EFHD1, L3MBTL2, SLC35E1, FOLR1, CALY, YY1, NCF1, ALDH7A1, RRAGC, PPP1CA, SNW1, ACO2, HOXA3, TM6SF1, CFL1, NFIL3,
PUS3, GPATCH3, EBPL, USF2, ZFAND2A, ABCC5, ECHDC1, FNBP1, SCN8A, KMT2C, CCDC107, AXIN2, POGZ, MSMO1, CSNK1D, PDE10A, EPHX3, PUS10, RNF44, SH3YL1, VDAC1, ZBTB16, FADS2, GFER, TEAD3,
NEK4, HOXD3, ZFP91, THG1L, NLRX1, ORAI1, TCF7, DPF1, INTS6, GRIN2C, HMCN2, TUT4, GPX4, NGEF, SCARB1, DNAJC10, GNB2, POLR2E, AP1G1, TRIO, SPIRE2, PFKFB2, RHEBL1, HOXA11, CSNK2B,
ATP8B1, CDR2, CDYL, SNRPG, UTP15, CIAPIN1, LONRF3, MAGEE1, METTL27, CMPK2, HOXC11, INSM2, SOCS6, SNAP29, PIGW, CXADR, AHCY, MEF2A, TUBGCP3, LRFN1, TLX1, SOX9, FOSL1, IFNGR2, NF1,
BCHE, KLHL12, MTHFD1L, CEP95, RGL2, DLL4, MAP7D1, CASP7, ATP1B1, PNPLA3, NUCLEOLIN, SPON1, PTPRM, NHS, SMO, CHAC1, NFKBIA, ISL2, DISP3, CAMSAP2, EAF2, BDNF, ASXL1, IRX5, PREX2,
PBLD, IGF2, CDH3, SHROOM4, TMEM192, MYNN, NDC1, TMEM107, RASSF2, SEC11A, OGFOD2, FBXL6, SKI, PRP4K, SERGEF, RNF38, SCN5A, CBLN2, MZF1, NOB1, PGM3, SLC36A1, RIN3, RNF34, FBXO9,
ATP10A, YLPM1, PELI3, KCNQ2, HYI, CAMKK1, PLOD2, NUCB2, NAB1, THAP1, NR1D2, PANX1, IFT57, TPT1, MAB21L1, SEPHS1, MINK1, AGO1, DDX55, LONP1, HMGA2, KCTD20, NXN, CLDN6, PSMD3,
SIN3A, MAPK4, RSF1, WIPI1, METTL9, ZIC3, IP6K1, SOX18, CHCHD7, SENP6, TMEM123, SLC35D3, GRTP1, H1-3, ANKRD34B, TGFB1, PDSS1, SLC16A10, NCOA4, CDKN1A, SART1, SRD5A3, GFM1, GLI3, FOXA1,
PPP1R16B, CLYBL, CHSY1, ARL6IP4, FUT8, ATP1A3, FA2H, KRTCAP2, CILP2, GRIK4, RLIM, FKBP4, GFAP, ANO7, DOC2B, GRM4, GABBR2, ARL10, CNTLN, FBXO38, PHTF2, MYCN, SLC66A2, RCC1, PABPC1,
EHBP1L1, MCC, SS18L1, PPP1R14A, WSB2, FGFR1, KIF1A, STAC2, CDH4, CETN3, SOD1, LRRC15, HOMEZ, ARPC5L, RBMS1, DCAF8, ESPN, DDIT4, IL1RAPL2, MPC2, ZFYVE16, RASGRP2, NSG1, FOXO6, DENR,
CARD10, HARBI1, CHSY3, CCL2, HCFC1, KCTD15, VTI1B, TBCC, SPACA6, STOX2, EFNA3, GJA3, HAP1, TLNRD1, BHLHE41, HELB, GOLPH3, PRKAG1, SLC25A23, PRDM12, LHX6, PPP2R2C, TOE1, LBX1, TMEM168,
TXNL1, SOCS1, TMEM11, CORO1A, RFC1, WNT7B, LRRN1, WNK4, SPAG1, FLI1, BAHD1, TMIE, DACT2, NPAS1, LYPLAL1, FADS1, PITPNA, AMOTL1, PIGY, LATS2, NKX6-1, COTL1, MYCL, PTPRE, AHRR,
FBH1, FLNB, TMEM150A, KAZALD1, NRM, MARS1, TWIST2, FASN, PITX2, NPHS2, TSPAN17, ABTB1, ASPH, COMTD1, GJB1, CDC20, USPL1, NIPBL, FBLN2, TBX2, MBNL3, VEZF1, PTMA, NELFA, ADGRB2,
DDX50, LRG1, NAE1, GPT, PYGO1, SYVN1, TCF7L2, VHL, PCSK1N, PLOD3, ONECUT1, RAB12, XRN2, PPP2R5A, PNPLA8, TMX4, PRMT5, SPEN, BPNT1, ERCC6, KCNG1, FEZF2, BRSK2, ZFP1, SLC22A7,
TNRC6A, GLIS1, RAB43, CLIC4, F2R, SCAF11, TLN1, HSPA5, ALDH1L1, MKX, EGLN3, SH3BP5L, GLT8D1, CADPS, TAPBP, ATE1, CNOT8, PIK3IP1, GFOD1, TFAP2A, GRIN3A, SPRED2, BRCA2, ANKRD12, TSPAN5,
VAX2, BCLAF1, HPS1, ESYT1, FOXL1, ACTR1A, ALX3, KAT6B, MTMR6, NR2F2, CXCL8, PFDN4, SFMBT2, DEGS2, MARK1, ILF3, ADGRB1, HDAC2, SETX, ASH2L, SPHK2, LHX8, TTC22, DNAAF1, TOMM40,
ACLY, PTPRS, MND1, OSR2, STAT1, NODAL, PAM, DOLK, CNR1, WNT2B, VKORC1, KCNQ3, TXNRD3, LIMD2, DGKE, UQCRFS1, NAP1L1, LZTS3, MXRA8, RIPPLY2, ACAD9, GPX1, RTBDN, CERS5, MAP6,
ARID3A, FABP3, DDX5, OSBP2, DKK3, EEF2K, HINFP, XK, HOXA4, TRAM2, SCHIP1, TCERG1, SDHB, SLC44A3, CPEB1, EPHB2, THNSL1, SSH2, HS6ST2, SPEG, LTB4R2, NPM3, SCAND1, POLR2A, FAM131C,
SLC22A8, AMN, LRRC1, COL1A2, COX7A2, COG1, RAD23B, GFOD2, PEX12, NHSL1, GLUL, BLOC1S5, RAP1GAP2, ERCC1, E2F1, VASP, INO80, ADRA2A, IRX6, CELSR1, OTX2, POU4F2, SYF2, ARF1, EXOSC8,
MSX1, EIF4H, DAPK3, TAP2, PHLDB1, CDH8, MTAP, PRPF8, CYFIP1, HCN4, TUBGCP5, SAP30BP, CAPZB, HHIP, PAQR9, EPHB1, JAKMIP1, CACNA1A, TNFAIP8, BAZ2A, UBE2Q1, ALDH9A1, HNRNPA2B1, GPAM, ARNT2,
KLHL26, CBX1, HEY1, INTS1, JARID2, IRS1, PTF1A, KRT19, CFLAR, SAR1A, SLC25A1, WIPI2, UPF1, MAPK8, KCNA2, BRMS1, CEMIP2, NXPH1, CCDC88B, SVIL, LUC7L, SLC12A5, RBP4, TRIM71, ADGRL2,
FRS2, BARX1, NTRK3, RNF6, HMGN2, ASF1B, FOXC2, SNAPC3, POU3F1, SLIT3, PRSS36, FRMD4A, USP8, SNED1, HS3ST6, SCFD1, ICAM5, PGPEP1, H2AX, CABIN1, PTH1R, FAT1, RNF122, VPS33A, PRKAR2A,
SCRT1, SOD2, ENOX1, TIMELESS, GATAD2A, MAPK1, EMILIN3, FOXO4, HNRNPR, ARMCX5, CSE1L, SPSB4, KCNK13, NR1H2, ZBTB34, CPLX2, COL8A2, FBXO42, AP1M2, SEMA6C, ZCCHC3, DDX56, ANKRD34A, CCDC9, CSTF3,
TTC21B, SAFB2, OSBPL1A, SNX22, CYP2E1, FHDC1, PLXNA3, MPDZ, RBM15, LRBA, PCBP1, HSPA8, UBOX5, SIVA1, DVL2, NUDT19, PRRX2, UBFD1, SALL1, SDK2, PRKCB, NAT1, RCAN1, CYC1, SOX11,
LRRC20, SNX19, KCTD1, KDM5C, PDZD4, FOXA2, CUL4B, TUBA4A, RIN2, ATP11B, ATF6B, NECTIN3, TYMS, PHLDB2, FHIP2A, CYP1B1, NR3C2, HECTD2, TNFRSF25, SH3RF3, CEBPB, TAGLN2, PYCARD, VWA1, PTHLH,
FOXE3, GALC, CDK6, MAGI1, GHITM, RAB28, ITGB8, BMS1, UBE2S, MAPK9, NPPC, HOXB2, ARMC1, NANS, PA2G4, MPP7, CREB1, SUPT3H, PARP11, TMEM121B, PAX3, PTCH2, BAG6, VPS45, ANP32B,
SMPDL3A, SLC3A2, PXMP2, BZW1, TM2D1, NBL1, TMEM127, AS3MT, TTK, MRM2, MAPK15, RIPPLY3, NKX6-2, PGF, METTL6, RNPEP, STYXL1, PAX7, ZFP36L1, ADRB3, ADPRH, HOXB1, NPAS3, GFI1, HELQ,
ARC, TNIP1, DGAT1, SPINT1, SELENOM, SPR, PPAN, DUSP9, KNL1, DCST1, SPTBN2, CITED1, DHX29, BLTP3A, RINT1, B4GALNT4, RBM14, PHF8, OTUD5, DTD1, ICA1L, MPP2, FBXO43, PDZRN3, EXOC8,
CERKL, ENDOD1, BNC1, RPS15, CRYZL1, STRADB, PKIG, SIX1, NELFB, LRRC27, HYOU1, COX10, TULP1, WDR26, NANP, MYO1C, TRHDE, FOXQ1, OAZ1, AMD1, GDAP1, EIF2B4, SIX4, TENM4, SLC25A36,
CEBPA, INSM1, CDX2, PARL, TWIST1, RNF13, PCNA, CRADD, TBC1D2, GAS2L1, CDKN1B, SRSF1, GRK6, GADD45B, SULT4A1, FOXS1, POLA1, MED14, CLINT1, MRPL57, PCDH7, KCNA3, NHEJ1, CDKAL1, FADS3,
HLF, SRSF11, AKTIP, CAMSAP1, MDM2, OCLN, MBOAT7, NR3C1, GRIN1, BECN1, GADD45G, TSGA10, PAX2, MRPS26, CLK4, HIF1A, SURF1, SLC2A6, CCNB2, SOX12, ELFN1, LMO7, CD164, LARP4B, ADAMTS15,
ALK, LXN, AP4E1, SH3GL2, SRRM2, TFRC, RNF8, UTF1, SOX3, SP8, HHAT, USP3, ATF2, SAP30L, MED10, SRM, LEF1, PGC, PPP4R1L, KLF13, SOX4, USP53, LRTM2, GATA3, TMPRSS2,
SLC4A11, NR4A2, BCL11A, SCYL1, EVX1, HTR7, AARD, KRI1, GPX3, ATP6V0C, SPG21, TRA2B, RANBP6, INPPL1, MLF2, CORO6, CTSC, DPF3, AHSA1, TBC1D10A, HDAC1, SAMD14, SORCS2, ACBD5, MAP3K8,
PDK3, SLC46A1, BCL2L1, SRD5A1, METTL3, WDR86, IGSF8, ARVCF, FCMR, RPS26, KMT5A, TEF, ADAM12, TNIP2, APAF1, UBE2B, SOX1, ZPBP, MREG, LHX3, PCBP2, ANAPC5, LIFR, RBM19, ZHX2,
TP53, CELF4, GIPC1, PGM5, APOA1, SEMA6A, S100A4, KCNS3, SLC9A3, SSRP1, DLGAP2, ALDH2, PARP1, RASEF, KCNF1, FOSB, CFDP1, ADAP2, RELT, AGTR2, FAF2, MCU, GPR180, UBE2G1, GM2A,
DUS1L, MID1IP1, KNCN, FOLR2, LANCL3, CAMK2N1, HSPA9, SMPD1, MTMR7, MAGED1, UNCX, FUBP3, SRPK1, AURKB, TMEM39A, LHFPL4, CHST5, ZC3H8, FARS2, PSMC4, ARID4A, PRDX6, CCDC88C, RNF208, CHEK2,
RND2, BAZ1B, MRPL17, ATP5F1B, KDM2B, BAHCC1, CDO1, RELA, RASSF5, ACHE, KCTD13, TMEM134, USP43, LHX9, PANK3, SUMF1, NUP153, MMP9
